Hypermethioninemia due to glycine N-methyltransferase deficiency
Homo sapiens, Orphanet rare diseases and associated genes

Hypermethioninemia due to glycine N-methyltransferase deficiency is a rare, genetic inborn error of metabolism characterized by a relatively benign clinical phenotype, with only mild to moderate hepatomegaly reported, in addition to laboratory studies revealing permanent, greatly increased hypermethioninemia, mild to moderate elevation of aminotransferases and highly elevated plasma S-adenosyl-methionine with normal S-adenosylhomocysteine and total homocysteine.

Identifier: ORPHA:289891
Parent terms: is a Disorder of methionine cycle and sulfur amino acid metabolism

Associated genes (1):
- GNMT (glycine N-methyltransferase): disease-causing germline mutation(s) (loss of function), PMID:19585268
